GO Molecular Function Annotations 2025
Organism: Homo sapiens
Source: Harmonizome
curated annotations of genes with molecular functions

FICD, SELENOO (AMPylase activity)
SLC35A2, SLC35A3, SLC35B1 (UDP-galactose transmembrane transporter activity; Catalysis of the transfer of a UDP-galactose from one side of the membrane to the other. UDP-galactose is a substance composed of galactose in glycosidic linkage with uridine diphosphate. (Gene Ontology, GO_0005459))
SLC26A6 (formate transmembrane transporter activity; Catalysis of the transfer of formate from one side of the membrane to the other. Formate is also known as methanoate, the anion HCOO- derived from methanoic (formic) acid. (Gene Ontology, GO_0015499))
NIT2 (omega-amidase activity; Catalysis of the reaction: a monoamide of a dicarboxylic acid + H2O = a dicarboxylate + NH3. (Gene Ontology, GO_0050152))
APLP1 (alpha-2B adrenergic receptor binding; Interacting selectively and non-covalently with an alpha-2B adrenergic receptor. (Gene Ontology, GO_0031695))
GRK2, GRK3, GRK5, GRK6 (beta-adrenergic receptor kinase activity; Catalysis of the reaction: ATP + beta-adrenergic receptor = ADP + phospho-beta-adrenergic receptor. (Gene Ontology, GO_0047696))
FCMR (high-affinity IgM receptor activity)
LDHA, LDHAL6A, LDHAL6B, LDHB, LDHC, LDHD (lactate dehydrogenase activity; Catalysis of the reaction: lactate + NAD+ = H+ + NADH + pyruvate. (Gene Ontology, GO_0004457))
SLC1A4 (L-hydroxyproline transmembrane transporter activity; Catalysis of the transfer of L-hydroxyproline from one side of a membrane to the other. (Gene Ontology, GO_0034590))
JMJD6, KDM7A, PHF2, PHF8 (histone H4 demethylase activity)
SRR (serine racemase activity; Catalysis of the synthesis of free D-serine from L-serine. (Gene Ontology, GO_0030378))
CRY1, CRY2 (DNA photolyase activity; Catalysis of the repair of a photoproduct resulting from ultraviolet irradiation of two adjacent pyrimidine residues in DNA. (Gene Ontology, GO_0003913))
APEX1, APEX2, EXO1, FEN1, TREX1 (double-stranded DNA exodeoxyribonuclease activity; Catalysis of the sequential cleavage of mononucleotides from a free 5' or 3' terminus of a double-stranded DNA molecule. (Gene Ontology, GO_0008309))
ABAT (succinate-semialdehyde dehydrogenase binding; Interacting selectively and non-covalently with succinate-semialdehyde dehydrogenase. (Gene Ontology, GO_0032145))
BDH1, BDH2 (3-hydroxybutyrate dehydrogenase activity; Catalysis of the reaction: (R)-3-hydroxybutanoate + NAD(+) = acetoacetate + H(+) + NADH. (Gene Ontology, GO_0003858))
KAT2A, KAT2B (histone H3K9 acetyltransferase activity)
TERT (template-free RNA nucleotidyltransferase)
SLC25A19 (deoxynucleotide transmembrane transporter activity; Catalyzes transport of all four deoxy (d) NDPs, and, less efficiently, the corresponding dNTPs, in exchange for dNDPs, ADP, or ATP. (Gene Ontology, GO_0030233))
LHPP, PPA1, PPA2 (inorganic diphosphate phosphatase activity)
TRMT112, WDR4 (tRNA methyltransferase activator activity)
APOA5, APOC2, APOH, GPIHBP1 (lipoprotein lipase activator activity; Increases the activity of a lipoprotein lipase, an enzyme that catalyzes of the hydrolysis of a lipid within a lipoprotein. (Gene Ontology, GO_0060230))
PDHA1, PDHA2, PDHB (pyruvate dehydrogenase activity; Catalysis of the oxidative decarboxylation of pyruvate. (Gene Ontology, GO_0004738))
UFC1, UFL1 (UFM1 transferase activity; Catalysis of the transfer of UFM1 from one protein to another via the reaction X-UFM1 + Y --> Y-UFM1 + X, where both X-UFM1 and Y-UFM1 are covalent linkages. (Gene Ontology, GO_0071568))
ACOT7, DBI, PNPLA3, SYCP2 (long-chain fatty acyl-CoA binding; Interacting selectively and non-covalently with a long-chain fatty acyl-CoA. A long-chain fatty acyl-CoA is any derivative of coenzyme A in which the sulfhydryl group is in a thioester linkage with a long-chain fatty-acyl group. Long-chain fatty-acyl-CoAs have chain lengths of C13 or more. (Gene Ontology, GO_0036042))
PORCN (palmitoleoyltransferase activity)
MDM2, RBX1, RNF7, UBA3, UBE2F, UBE2M (NEDD8 transferase activity; Catalysis of the transfer of NEDD8 from one protein to another via the reaction X-NEDD8 + Y --> Y-NEDD8 + X, where both X-NEDD8 and Y-NEDD8 are covalent linkages. (Gene Ontology, GO_0019788))
BLM, POT1, WRN (8-hydroxy-2'-deoxyguanosine DNA binding)
ACAA1, NMT1, NMT2, SYCP2 (myristoyltransferase activity; Catalysis of the transfer of a myristoyl (CH3-[CH2]12-CO-) group to an acceptor molecule. (Gene Ontology, GO_0019107))
HDAC6 (acetylspermidine deacetylase activity)
SLC22A1, SLC22A16, SLC22A2, SLC22A3 (spermidine transmembrane transporter activity)
